Organism: Homo sapiens
Source: Enrichr library Orphanet Augmented 2021
Set type: genes associated with a disease
Resource: http://www.orphadata.org/

Genes (104):
ADCY2 ADCYAP1R1 ADGRA1 AMER2 AMER3 ANKS1B AP3B2 ASTN1 ATCAY ATP1A2 ATP1B2 C11orf87 CA10 CACNA1A CADM2 CADPS CAMK2A CELF4 CELF5 CLVS2 CNTN2 CTNNA2 DDX25 DGKB DLGAP1
DPP6 ELAVL3 FRRS1L FUT9 GABRA1 GABRG2 GAD2 GALNT17 GDAP1L1 GFAP GPM6A GPM6B GRIA1 GRIA2 GRIA4 GRIN2A GRIN2B GRM1 GRM3 GRM5 HCN1 HTR5A INSYN1 KCNB1 KCNJ6
KCNJ9 LGI1 LRRC3B LRRTM3 LSAMP MAGI2 MAPT MMD2 MYT1L NCAN NEGR1 NOVA1 NRXN1 NSG2 NTRK3 OPCML PLP1 PMP2 PRRT2 PTCHD1 PTPN5 RBFOX1 RBFOX3 RFX4 RGMA
SCN1A SCN2B SCN3B SLC1A2 SLC24A2 SLC6A1 SLC7A14 SLITRK1 SNTG1 SRRM4 ST8SIA3 ST8SIA5 STMN4 STX1B SVOP SYNPR TCEAL5 TCEAL6 TMEM130 TMEM132B TMEM151B TNR TRPM3 TTYH1 UNC79
UNC80 VSTM2A VWC2 XKR4

Gene list: Familial or sporadic hemiplegic migraine ORPHA:569
